Organism: Mus musculus
Source: Alliance of Genome Resources curated wild-type expression
Aspect: anatomical structure

Genes expressed here (2):
- Slc6a3 (solute carrier family 6 (neurotransmitter transporter, dopamine), member 3): (TS28, RNA in situ) PMID:25071457
- Grn (granulin): (TS28, immunohistochemistry) PMID:20737593; (TS28, knock-in reporter) PMID:20737593

Structure: midbrain reticular formation
Identifier: EMAPA:35570
Parent terms: part of midbrain
